Organism: Schizosaccharomyces pombe
Source: PomBase single-locus phenotype annotations

Genes whose perturbation gives this phenotype (1):
- isp6 (vacuolar serine protease Isp6): isp6delta (deletion, microscopy) PMID:16550352

Phenotype: abnormal vacuole organization during nitrogen starvation
A cellular process phenotype in which vacuole organization is abnormal when the cell is subject to nitrogen starvation. Vacuole organization results in the assembly, arrangement of constituent parts, or disassembly of a vacuole.
Identifier: FYPO:0002804
Synonyms: abnormal vacuolar organisation during nitrogen starvation; abnormal vacuolar organization during nitrogen starvation; abnormal vacuole organisation during nitrogen starvation; abnormal vacuole organization during nitrogen depletion; abnormal vacuole organization during nitrogen deprivation
Parent terms: is a abnormal vacuole organization
